Organism: Rattus norvegicus
Source: miEAA, miRWalk GO mature

microRNAs (34):
- rno-miR-383-5p
- rno-miR-133a-3p
- rno-miR-132-3p
- rno-let-7a-5p
- rno-miR-30d-5p
- rno-miR-200a-3p
- rno-miR-1-3p
- rno-miR-290
- rno-miR-27a-3p
- rno-miR-206-3p
- rno-miR-96-5p
- rno-miR-127-3p
- rno-miR-30e-5p
- rno-miR-30a-5p
- rno-miR-146a-5p
- rno-miR-29a-3p
- rno-miR-124-3p
- rno-miR-23b-3p
- rno-miR-34a-5p
- rno-miR-200b-3p
- rno-miR-429
- rno-miR-200c-3p
- rno-miR-190a-5p
- rno-miR-499-5p
- rno-miR-133b-3p
- rno-miR-30c-5p
- rno-miR-18a-5p
- rno-miR-9a-5p
- rno-miR-31a-5p
- rno-miR-27b-3p
- rno-miR-182
- rno-miR-338-3p
- rno-miR-145-5p
- rno-miR-30b-5p

microRNA set: GO0003700 sequence specific dna binding transcription factor activity
